Transcription factor: ZFP37 (ZFP37 zinc finger protein)
Species: Homo sapiens
Database: ChEA3 tissue library, other lower GI
Content: genes co-expressed with the factor in samples of this tissue

Co-expressed genes (300):
ARL6 IFT80 C18orf54 POLE2 B3GALNT1 RP11-611L7.2 RP11-64D22.1 ZNF680 POLI U2SURP RP3-382I10.7 CLHC1 EFCAB7 AC008914.1 ZNF354C COMMD2 GPRASP3 CTD-2623N2.3 TAS2R10 ZNF726 RP11-210N13.1 RP11-724O16.1 ZNF10 PRPF40A SFPQ
ZNF501 TAS2R20 ZNF117 METTL4 ZNF732 ZDHHC17 MSANTD3-TMEFF1 BNIP3P17 BCLAF1 MTX3 FOXD4L5 MYNN FGFR1OP2 RP11-478C6.6 NHS ZBTB6 GPR85 RP13-210D15.8 TRUB1 SLC25A36 ZNF572 BIVM TIGD7 TRMT13 THOC1
GOPC TRIM60P18 FANCL RP11-678L1.1 CEP85L GEN1 CATSPERE RP11-366M4.11 AACSP1 ZFYVE16 SEPTIN14 SRSF10 DCAF17 CTD-2561J22.2 RP3-468K18.6 EPM2AIP1 BMI1 ZNF682 RFX3 WDR35 NR2C1 GPR135 CHORDC1 ZNF107 ZNF300
AC007000.10 DSCC1 RANP4 TIA1 ZNF781 RP11-526D8.11 RBAK BBS10 SMC5 ZNF443 ZNF92 PARPBP RP11-562I5.1 GNPDA2 USP1 RP11-255H23.5 CCDC82 HECTD2 FANCB GTF2A1 PABPC4L RP11-258C19.4 ZNF730 ZRANB2 ZBED8
SLC25A40 SLC68A2P DENR PARP11 CNTNAP3P1 SET HAT1 GPR137C TMEM263 G2E3 MAGOH2P ZFP69B CARF SPATA2P1 DPY19L2P1 MBLAC2 RP11-382D8.3 OSTCP1 ETAA1 RP11-586E1.1 OXR1 AGGF1P2 MYEF2 PCNP QKI
RP11-242D8.2 MSANTD2 FAM13B DCD UBE2FP3 HDAC2 TTC14 RP11-30L15.4 TMEM123 ING3 VN1R83P TUBE1 NXT2 GLMN AEBP2 SYCP2 BNIP3P26 CTD-2062F14.2 INSL4 RP11-562I5.2 POT1 CCNJ AC026348.1 SLC22A16 SMIM17
SLC39A10 ZNF253 GOLT1B CGGBP1 MTERF3 PHF6 PNISR SOCS4 ZNF595 ERGIC2 SYNCRIP ZFP2 YWHAZP4 RP11-686D22.3 ZNF230 WDR5B ZBTB26 SMARCAD1 TIPRL RP11-458F8.1 NUDT21 BNIP3P39 MIS18BP1 ZNF878 NFYB
ZNF770 KLHL7 PDE6C RP11-517P14.7 EEF1AKMT2 RP11-797H7.1 RP11-390G14.1 ZBTB33 STAM2 ALG10B SUV39H2 SAR1A CHIC1 FZD3 FXR1 TIMM9P2 EIF3EP1 SIKE1 AP1S2 ZNF624 NECAB1 RP11-397J20.1 TAF1A MIER1 GPR180
FBXO11 NUCKS1 ERVFRD-3 NOXRED1 RP1-7G5.5 DDX6 CUL5 FPGT NIPSNAP3B ZNF25 CCDC14 PURB NAP1L1 XPO1 FAM76B ZNF709 PTAR1 UFM1 ZNF214 CTC-493P15.2 AC069282.6 SPCS3 NAA16 CYYR1 DCAF16
NAP1L3 ZFP1 SLFN12 AC073415.2 ATG4C MICU3 ZNF37BP SCML2P2 MSTN ZNF449 PCDHB12 MANEA HLTF TRAPPC6B POLR2KP1 MZT1 RP11-326C3.16 ZNF84 HNRNPH1 DIMT1 ACTR6 SGPP1 CCNC ZNF326 TSLIG3B
SNRNP48 LRRC39 VCPKMT RP11-1365D11.1 RBM26 RNF146 ZNF260 YAP1 GOLGA8J DUS4L PMP2 UBE2Q2 APPBP2 RP11-110I1.5 TAS2R14 PMS1 RBM45 VNN3P TLCD4-RWDD3 GTF2H2C_2 PEX3 SPATA9 DPY19L2P4 MTND5P28 LZTFL1
ELOVL4 KBTBD7 RIMOC1 TRIM23 IPO7 ALG6 BMS1P16 RP11-573M3.3 HTR1F VN1R81P GXYLT1 CASD1 CBFB ZNF391 TRA2A CALM2P2 LRRC70 MYSM1 FUT9 FAM199X PAN3 GOLGA8CP RP4-800G7.3 RBBP4 ZNF182
